Organism: Homo sapiens
Source: Harmonizome dataset DisGeNET Gene-Disease Associations
Set type: disease
Association: gene-disease associations curated from genetic association studies
Measurement: genetic association by data aggregation from genome-wide association and other genetic association studies

Genes (22):
AFP, ALB, ASGR1, BOC, FBL, FGF19, GOLM1, GP6, IFNA1, IFNA13, IFNL3, ITPA, NOD2, PAEP, PDE5A, RAPGEF5, SIGLEC1, SMIM10L2A, SMIM10L2B, THPO, TNF, TRIO

Gene set: Compensated Cirrhosis
Link: https://www.disgenet.org/browser/0/1/0/C1608426
